Organism: Homo sapiens
Source: ChEA3 tissue library, fibroblast
Content: genes co-expressed with the factor in samples of this tissue

Co-expressed genes (300):
MXRA8, VASN, CTDSP1, FBLN2, SORBS3, CERCAM, ST6GALNAC6, ADGRA2, LAMB2, CALHM2, PCOLCE, TWIST2, ADAM33, NUCB1, TMEM119, MRC2, TNS2, CNOT12, ATP8B2, EHD2, ZCCHC24, FKBP9, CD248, NFIX, RXRA,
SLIT3, RNH1, COL16A1, LTBP3, SRC, PRRX2, TTC7A, EFEMP2, CD99, JDP2, RECK, KANK2, CRAT, TNFSF12, ZBTB47, FBLN5, ABCA2, MYO1C, ZNF358, HDAC7, UBXN6, CD81, GLIS2, PLXND1, MLLT1,
CTSZ, STAT6, OSBPL5, TNFRSF1A, RIN3, COL1A2, CTDSP2, CYB5R3, IGFBP4, CSF1, COL6A2, CD68, PDGFRB, RAB3IL1, EHBP1L1, CALCOCO1, PCDHGC3, C1RL, EML3, TBC1D17, ISLR, LZTS2, LRP1, TFE3, ARAP1,
GRINA, AHRR, TNRC18, LOXL1, HDAC5, SSC5D, CYBRD1, TIMP2, MMP2, PLXNB2, DMPK, ALDH3B1, PODN, EPS8L2, PLEKHM2, B3GNT9, SNX33, CYTH3, BTBD2, ARHGAP23, MARVELD1, ACE, SDF4, FBXW5, AC138969.4,
VAT1, SMPD1, NFATC4, LYNX1, COL6A1, NAGLU, CD99L2, FBLN1, YPEL3, PLIN3, OPLAH, MRGPRF, PAM, ADAMTSL4, DPP7, CNTNAP1, WDTC1, EVC, CXCL12, RBCK1, HSPG2, SIX5, PIP5K1C, DIRAS1, COL1A1,
CIZ1, BCL9L, TSC22D4, RCN3, METRNL, CRTAP, CAPN1, AEBP1, TMEM43, DAAM2, ZNF865, PLPP3, MINK1, PLBD2, INF2, ULK1, C1R, TMEM250, IDUA, TBC1D9B, CD151, MXRA5, AP2A1, CLIP3, SELENON,
COPZ2, TRIP6, ADCY3, ANXA11, CIC, TSPAN4, NDST1, RAB11FIP5, NPR2, MN1, LMF2, BOC, CAMTA2, PLCD3, EMILIN2, SPATA20, COL8A2, ADGRD1, MGAT4B, PACS1, MAN2B1, PLEKHO2, CLEC11A, IRX2-DT, TMBIM1,
TMEM184B, RAB11FIP3, LMNA, MAP3K6, EVA1B, MASP1, TMEM240, ARSA, GAA, SBNO2, ARHGEF40, ZDHHC8, RARA, S100A4, CTIF, SNX9, RFNG, CBX7, FAM234A, CUEDC1, FAM20C, LRP10, RIPOR1, MTSS2, LSS,
CD276, THBS2, CDC42EP1, MGAT1, HSD3B7, RRAS, FKBP10, RNPEPL1, CORO1B, SKI, GRN, CBLN3, SLC2A4RG, H6PD, ADAMTS2, LY6E, PLCD1, PLEC, PDE4A, NR1H2, TMEM129, RP11-958N24.1, GAS1, TBKBP1, FLII,
NATD1, SGSH, SIRPA, ADRA2A, COLEC12, ZER1, PPDPF, ENG, C1S, FHIP2B, TESK1, KCTD11, B4GALT2, SYDE1, USF2, PLOD3, SLC38A10, NUMBL, SSBP4, CPXM2, LOXL4, ANPEP, LAMP1, CTSF, WDR81,
RXRB, IL1R1, VSIR, CDC42EP5, NIBAN2, PIEZO1, FASTK, TRIM8, SPEG, CPZ, ADM, GDPD5, WIPF1, RAPGEF1, EPHB3, IRX1, IRX5, MYO1D, CD109, PKD1P1, PNPLA6, ESYT2, MAN1B1, STIM1, SLC39A13,
CTDNEP1, PXDC1, ADCY7, FBLN7, PSKH1, CEMIP, ABL1, SLC66A2, ABHD14B, C11orf68, ACTR1B, GHDC, ADAMTSL1, ZYX, ARPC1B, NFASC, PGLS, SUMF2, LRRN4CL, GNB2, CTSB, NLGN2, ITPR3, SLC35E2B, CAVIN1

Transcription factor: RARG (retinoic acid receptor gamma)
